Set: MEF2C
Organism: Homo sapiens
Source: Harmonizome dataset JASPAR Predicted Human Transcription Factor Targets 2025
Set type: transcription factor
Association: target gene-transcription factor associations predicted using known transcription factor binding site motifs
Measurement: association by computational motif search
myocyte enhancer factor 2C. This locus encodes a member of the MADS box transcription enhancer factor 2 (MEF2) family of proteins, which play a role in myogenesis. The encoded protein, MEF2 polypeptide C, has both trans-activating and DNA binding activities. This protein may play a role in maintaining the differentiated state of muscle cells. Mutations and deletions at this locus have been associated with severe mental retardation, stereotypic movements, epilepsy, and cerebral malformation. Alternatively spliced transcript variants have been described. [provided by RefSeq, Jul 2010] (NCBI Entrez Gene Database, 4208)
Link: https://ncbi.nlm.nih.gov/gene/4208

Genes (2500):
ZNF430, H4C15, H3C7, OR11H4, CD163L1, OR1L8, H2AC11, CORO7-PAM16, MBLAC1, USP14, CRCP, FAM25G, FANCG, TRIM43B, DDB2, CRYGS, DYDC2, SPDYE8, CTSC, SLC39A10, IL9R, WDR70, NAPEPLD, MIER3, FRRS1,
SLC35G6, PPP1R15A, SMIM31, H2BC4, DAZAP2, GPATCH1, EI24, PMEL, SPDYE18, IDS, MARCHF2, CUTC, CARNS1, PSMA7, PAFAH1B1, XRCC5, TPSB2, KASH5, LRRC31, SPATA31C1, COL5A2, CENPS-CORT, PCDHGA9, NIPSNAP2, LPO,
PDHX, DGKB, FCAR, MRPL13, PPP4R4, SNX31, BABAM1, IGSF6, CP, MRPS17, UTP11, SULT1C4, INSIG2, AS3MT, IGFLR1, TTC24, PGAP6, GYPE, SERPINE3, RFTN2, NIBAN2, ANTXR2, TNFRSF13B, CLEC18B, SYT12,
SLAMF7, MMP12, REC8, SLFN12L, TRAPPC8, CFAP68, IFIT3, CLEC1A, TAX1BP1, DCAF4L1, WFDC11, APOL5, ATP6V0A1, GARIN6, OR52N4, EYS, MUC20, EXOSC3, PYDC2, COIL, CDC42SE1, TRIM64, GJA9, ERVV-2, USP26,
FBN2, PMPCB, KIR3DL3, CEMIP2, RPS21, SLC17A4, BCL11B, VAMP7, ZNF217, SCN3A, VWC2, SERPINE1, OR2M3, BAZ2B, GMNC, LRRC19, TRIM60, YY2, CNOT6, CLDN34, KLHL12, MRPL4, CGN, SLC25A15, HAUS1,
ATP5F1A, F12, PCDHGA1, PKIG, HROB, ZBED11, MGST1, GMEB1, ZNF723, SCNN1B, ZBTB5, PIGB, SPATA12, AGR2, SPAG4, TOMM40, PCDHA6, ACTN4, EFCAB9, MAP1LC3C, FZD9, RPS27, OR6C76, TSPAN3, AGR3,
EIF1AY, KANSL1, EFHD1, L1TD1, VEGFD, MPHOSPH9, ITIH1, ZNF687, DYM, MS4A12, KHDC1L, GABPB2, MAPRE2, MEF2C, TMEM202, HTR3E, TAL2, PCYOX1, OR14A16, PCDHA5, TMEM156, GPR34, REXO5, TARP, ASB14,
FUT5, PSEN2, PIAS2, TAF7L, RAB43, MAVS, CDRT4, ACP3, CPM, PRKDC, MCM4, RPS27A, GPHN, NME9, VN1R1, IFITM2, LRTOMT, LRRC51, TMLHE, MPZ, STAP1, FBXO40, ATAT1, SLC1A3, SRR,
SPMIP7, GNB2, COX7B2, SLCO1B3-SLCO1B7, OR1L1, ATIC, RGS21, AVEN, S100PBP, RPS21-DT, CDH15, TXNRD1, PPIAL4E, PFKM, ADH7, OTUB1, ZNF561, HHLA2, LRFN3, KRTAP19-3, ARGFX, DEFB107B, MSANTD3-TMEFF1, STIP1, PTHLH,
OR13A1, CLCA4, SCN1A, FAM170A, PIGBOS1, CLPTM1, RAB10, MAFF, PRPF3, SERPINA3, TLCD3B, ZIM3, CSTA, SPINT2, BPNT1, LIPC, NLRP4, CDSN, GORAB, PRDM9, VN1R5, MICA, CDC42EP1, FFAR2, AMPD1,
G3BP2, PLA2G1B, ADGRE5, OR5C1, RPL26L1, PPP1R9B, TXK, SLC38A1, RERG, ABHD13, IFNK, RNF7, TOR1AIP1, ZNF546, OPN1MW3, TMIGD1, PIGL, SMPDL3B, AIFM2, PRL, ACKR4, EFCAB13, MEIOB, CEP44, ZNF93,
ABCA10, CCDC18, CFHR5, AP5S1, OR6F1, ERICH5, ARHGEF33, MOGAT1, ATCAY, PGCKA1, LRRN3, ZNF706, SPTA1, POLR1B, CDR2, CTHRC1, ASB17, SAGE1, LYZ, KCNN1, UHMK1, SERPINB10, LDHA, GSDMC, ADAM20,
REP15, CD200R1, PRR23D2, SLITRK6, FGB, RLIG1, HOOK2, KAT5, RAB33B, BRS3, HSD17B3, SNU13, TCEAL9, TAF5, OR7C2, UPK3BL1, PPARGC1A, SMIM30, MYLK4, USP20, TOMM22, DPEP2NB, SCML1, F9, MED20,
SSB, FAM177A1, ACSM5, CD37, SLC39A8, EXTL3, AKR1A1, PCDHA13, NPIPB7, TMPRSS11D, PADI3, NHERF4, ARHGAP11B, SPINK6, MID1IP1, P2RY12, ANXA10, XAGE2, NMI, NLRP2, PLAU, GID8, ZSCAN12, GNG14, PAPPA,
IL36RN, HLA-F, RAG2, SPEM3, GTF2IRD2B, DNAJB13, ERBIN, IL3RA, OR7G2, RAB27A, ZNF444, NLRP12, CRLF2, TRMT9B, MRPL42, GTF3C3, WDCP, RRAS2, MTO1, SLC7A8, JCHAIN, PABPC3, DMRTA1, CLASRP, PTPRA,
TMPRSS2, OR4F17, SLC52A1, SEPTIN8, RAB3GAP1, CFAP300, CLPSL2, TMEM39B, NBPF3, RRP1B, DOC2A, KPNA5, VNN2, TSACC, LMO7, GOLGA1, EIF2S3B, FIP1L1, TRIM51, CYP2C8, CARHSP1, PRSS21, YEATS2, LEUTX, NAPSA,
GRIA2, LRRC37A3, CTSB, SLC11A1, LGALS3BP, UNC45A, OR2K2, TRMU, FKBP4, PRPSAP2, OR4L1, SLC9A1, MAGEB18, MTDH, ARHGEF26, ZNF460, OR2H1, OR11A1, ANXA2, ARRDC2, MAP9, GOLGA7, KCTD18, AXDND1, PCDHGB3,
CLPP, EVI5, IL31RA, PRMT6, E4F1, NSUN7, COX5A, ATG5, RBP7, TMEM94, SORBS3, TUBGCP4, FIBIN, SCHIP1, TMEM278, BASP1, ASB15, TMSB10, OR13C8, PDE4DIP, CACNA1C, RAB26, HPR, ZNF705A, CYLC1,
OR2C1, ZNF487, OR5K1, PRR20E, RMND5B, ORAI1, RIMBP2, SGCA, TM4SF18, NUP42, GALNTL5, MLPH, WDR5, ATP11C, CMKLR1, GRID2IP, RBBP6, RPS9, TASL, ZCCHC3, PRAMEF6, AHRR, DTX2, REPIN1, DAAM2,
OR4S2, MANEA, BMPR1A, PRAMEF26, PARG, PCDHGA12, REG4, OR2G6, TCTN1, SLC2A11, UGT2A3, UTP20, HLA-DQB2, METTL23, DEFB107A, STAP2, OPN3, HNMT, CCDC150, OR4E1, WWP2, FPGT-TNNI3K, TNFSF18, OR1A1, UGT2B4,
NOP58, DNAJC15, SSX2B, OR2L2, SELENOI, MAPK8IP3, OR4C6, BCAP29, CDPF1, SPDYE12, NOX3, OR2A25, CPHXL2, GPC3, DNAAF4, ZNF221, CSN1S1, CYP7A1, PACRG, MYH14, POU6F2, KLHL15, ADAD1, TRIM15, SLC23A1,
CCN4, HDAC8, CLEC4G, GALNT3, KRTAP10-11, MYBL2, MEF2B, RFXANK, BORCS8-MEF2B, DRC8, COQ5, PSMB1, HAS2, ACSM1, TTLL13, MCAT, SSX4, BCHE, SPATA31A7, ZNG1B, OR2AJ1, EDDM3A, PTPN22, OPRPN, NUDT15,
ZNF138, MED6, OR10A2, GPR65, A1CF, KRTAP5-2, OR2W3, GPR32, IL33R, IL18R1, IFT140, CRAMP1, RHOJ, TM2D3, GPAA1, FBXL5, DSPP, ABCA9, MYRFL, HAPLN2, ALAS2, FNDC7, UGT1A7, MED28, TEX14,
IGBP1C, FBXO16, TPH2, RSPH14, SPCS1, GMNN, KLHL7, ZNF311, PRORP, OR2M2, HECTD2, NUCB1, TAS2R40, MORN3, NIT2, SOWAHA, DEFB114, COX6A1, PCBD2, TOM1L1, OR5B12, ARTN, OR6C70, FKBP1B, SYNPO2L,
FKBPL, SMG8, NIPSNAP3B, CORT, DHRS9, RAB11A, CGAS, GPT2, SPNS1, LIMK1, LAP3, MYADML2, DAPK1, PDZD9, PCDHA10, OR10C1, DEFB131B, SLC25A48, SUMO4, TTC39C, NSRP1, ACOT4, SLC5A4, OR5AK2, ASB11,
NPIPB13, TVP23C-CDRT4, NENF, LIPM, AGXT2, MMP1, RGS18, LILRB1, GPRC5C, OTUD6A, RBMXL3, LCN12, PPM1N, MALSU1, SULT1E1, ZNF492, CTSK, PSMD8, ZW10, CAPN8, TARDBP, PCDHGA5, CD4, VPREB3, TBC1D32,
MX1, WASL-DT, TSPO, RHOF, STOX1, SPINT4, GPR15, FUNDC1, RETREG2, TINAGL1, ZNF225, HACD3, SCNN1D, MAJIN, AMHR2, CAMSAP3, EQTN, DIO2, CHGA, DDX19A, ZNF92, BCKDK, SSR3, MCMBP, SEC23IP,
CRIPTO3, SCGB2A1, WNT8A, HSD3B2, PTP4A1, BNIP1, PDK2, TRIM59, CAPNS1, TM4SF20, TENT2, EPB41L1, ABCA6, CD84, SH3BGRL, HIGD1C, KLHDC1, ADCK1, SSR1, GTSF1, COPS5, DEFB128, MAGED2, KRTAP19-6, IFNL2,
NIP7, ZNG1E, LRRC70, TGIF2LX, SHOC1, SCGB1D4, MAGEB16, CCM2, SMUG1, PGAP4, KCNH5, WDR3, HEXD, DNAJC16, DEFB108B, NEIL3, HELB, RBM17, CASS4, PDP2, CIITA, LRIT3, BRIP1, ITGA10, PLPP6,
SHC1, ORAI2, CERCAM, MRPL47, NDUFB5, SMIM20, ALPK3, VASP, PHYH, HMSD, TMEM165, NKTR, AADACL2, RORA, CCT5, ATPSCKMT, RFLNB, EHF, CTAGE8, HTR1E, NXF2B, PRAMEF11, CASP9, TAF12, PRDX1,
SERPINB6, TAS2R10, NOL6, TNFSF15, ATG101, GALP, SH2D3C, GARS1, MED12, ZNF549, SMIM9, RPL3L, ZBTB10, FIGN, KRTAP22-2, TOX4, ZNF572, TMC1, OMD, BYSL, LRCH3, NUBPL, SMIM44, DDX25, GDNF,
RNASE6, SUCNR1, SPO11, PAN3, FOXD4L1, SMN2, SMN1, OR5D14, NPM1, BAX, SEC23A, TARM1, ICAM2, FAM151A, S100Z, KLC3, SPDYE11, GPR22, STMND1, ZNF254, SF3B2, SLC25A45, SEC61A2, MAGOHB, SMR3A,
SLC7A9, PCDHA4, F5, NFIA, IQGAP1, MED21, SMIM19, TERB2, RRAD, CRTAP, CD101, OBP2A, COLGALT1, FEZ2, SLK, CLEC3B, CALR3, SAP30, SPIC, E2F4, OR2D3, COPG1, FMC1-LUC7L2, ZNF554, SEC62,
PCDHGA4, ALG5, ZNF30, GPX2, MCTS2, SPATA31A5, SPATA31A6, UBTFL1, ERICH2, RAD51B, ZNF664, OR2A2, ARHGAP11A-SCG5, OOSP2, LONP2, IRF1, TRNT1, SPATA46, BTAF1, VIT, F13B, LGALS12, CFAP74, HOXD11, SNX27,
TNXB, CTRC, SPATA31A1, TCF7L2, TJP3, SOCS4, TMED7, OR2D2, JCAD, LOC107985101, CHRM5, SCO1, BLK, MTRES1, CNTN6, CLEC2A, IMPG2, OR1K1, MED23, ENPP3, DYNC2I2, TRIM48, IGFL4, GNB5, SLC35F2,
RAB39A, SERPINI2, PI4K2A, FAM110A, SLC16A9, MINDY4B, PLK3, SLCO1B3, PPIAL4A, SRGAP1, RMDN2, SPAG1, PPCDC, ALG9, ZNF383, UGT2B7, SPDL1, GLTPD2, RNF212B, NFIB, LRRC66, NT5M, ABHD17C, FAM9B, POMT1,
ZKSCAN8, CCDC97, GUCY2D, RNASE9, TIMM17A, CMC2, PTPMT1, DEUP1, NR1I2, ZNF880, PKN2, ZNF224, HLA-A, ALG10B, RBMS2, AACS, ACP7, IBA57, RPP14, HTD2, ARHGEF18, ZNF623, ARL9, SH3BP5, MYOM1,
GUK1, PMS2, TTC1, NPIPB12, KLB, IFNB1, TDRD15, TSPAN1, IQCE, C1GALT1C1, NOL11, CDCA4, TIRAP, ITIH2, PCNX1, PDE6G, LCA5, PIK3R4, NPIPB3, NPIPB4, SYT17, CYLC2, DHX16, CALCOCO2, UFC1,
OR4D9, CASQ2, CCDC200, PHGDH, OR6C1, NPIPB6, SPANXA2, OR8D1, UNG, HLA-DQA2, ANKLE1, UNC5D, PLA2G4C, GJA8, CCDC169-SOHLH2, ZNF843, CATIP, AMELX, MST1R, APEX1, FAM47B, CPB2, HLA-G, TRAF1, HVCN1,
CREB3L1, GALNTL6, OR2C3, PIWIL3, TRIM69, CRYAB, SLC30A5, UGGT1, SEMA6A, FAM13B, APOBEC3F, TMPRSS4, ARHGEF6, VRK1, BAAT, RBL2, NPIPB9, SMIM33, OR2T1, TAS2R31, ABCB5, CDH11, OR10A6, SYTL5, CDC42SE2,
CCDC172, SPRR2E, GPR142, PLAC1, LRRC4C, PDHA2, TGM7, DCUN1D1, SPHK1, COL28A1, DEFB112, ABRACL, MAGEA8, TMED6, ITGB4, DCLRE1A, NHLRC2, FBXO8, PLEKHF1, AKNA, CPAMD8, PAX5, BCL9, RPL41, SLC4A9,
TMEM214, PSMA8, NMUR2, C3AR1, GPR171, IFNA2, PRAMEF14, LY6G6F, CABS1, LGALS1, CRIPT, MAGIX, MMACHC, OR1B1, MRPS30, CD72, CLRN3, LDHC, NLRP11, WFDC10A, PPP1R9A, CYTH2, TIMD4, HNF1A, MTERF1,
SSX5, TMEM191C, SELENOP, MRPL30, AMPD2, LRP12, CLCN3, CHRNB3, CCDC54, GSTP1, DYNLT5, PCDHA8, INSL5, SGSM3, CAPNS2, CLEC2L, MGME1, LRRN4, OR4Q2, NXPE1, COL21A1, ARMCX1, ATP6V0D2, CNDP2, TCEAL2,
TRMT44, BFAR, PARN, SPTLC1, H2AL3, NACA, EID1, PLCD4, COL15A1, TRMT11, DEFB113, CDH19, RNF138, ZNF586, NEGR1, VWA2, SERPINF1, MED31, HTR3A, IGBP1, DNM1L, WWTR1, FOXN3, NAE1, RNASE8,
GLRA3, ORM1, GTF2H4, GALNT6, ZNF726, NXF3, ZNF517, GNG10, ADAMTS12, FYRD1, PNKD, LDLRAD4, SPIRE2, THNSL2, SGK3, COMMD3, SYNPR, ZC3H4, COPS2, RNF20, DIDO1, ODAM, SMKR1, GIMAP5, PCDHGB1,
FLG2, NLGN4X, TNFSF13B, PRAMEF13, TGIF2LY, TCF12, CFLAR, CRTAM, NEUROD6, DIS3L2, RSRC2, KNTC1, KCNRG, MIIP, PSMD4, AASDH, TFEC, NTS, THOP1, OR5I1, DGCR8, MRO, MYH3, ROS1, DDHD2,
OSTN, NLRP13, UQCRC1, NCKAP1L, ZYG11B, SPMAP1, CMYA5, ZC3HC1, LYVE1, FAM110B, GTF2H3, EIF2B1, PLAC8L1, CFI, JAM2, SEPSECS, CFH, CELA2A, GNPTAB, NDEL1, ENDOG, PUS3, CCDC39, ZNF23, ZNF69,
CCR2, DUSP14, KRTAP9-1, IL17C, ZNF354A, UBAP2L, SIRT4, PSMF1, KRTAP9-2, FABP9, ARL14EPL, CTNND1, TAAR1, FKBP1C, HSPBAP1, OR5H15, ERMP1, GLYATL3, TRIQK, PLS1, MOSPD3, SRGN, TRIM49D2, CA5A, OR6C68,
CFAP126, RUNX2, ANKRD37, TUBG2, DCN, EVI2B, SLC10A2, GTF3C5, KRTAP7-1, DNAI2, UGT2B10, CD1E, OR4D11, OTOR, TMT1A, CDK12, OCM, CTSV, EFCAB7, PARPBP, NUP37, ITGB1BP2, OAS1, METAP1, MED13,
OR5V1, LDHD, TRAF3IP2, ADAM28, SOCS5, NDUFB3, COL4A5, OR5L2, OR5H6, HLA-E, STEAP2, C1D, ACCSL, TP53I13, STK11IP, PSMB6, DIS3L, TTBK1, DDX18, DUSP12, GP9, OR10G7, ZNF813, IQCF3, GNA15,
OR4A15, ENOX2, CCDC182, SLC44A5, LBP, CFHR4, CR2, SYNE4, IKBKG, UGT2B28, PRAMEF4, OR2L8, KRTAP20-2, TRPS1, ZNF581, ZNF580, SPDYE17, PRDX4, TIGIT, DNAJC19, PPIAL4C, COL10A1, POLI, PTPRU, MAP2K5-DT,
BCL11A, MCM8, SLC22A9, IL21, ELAVL2, TAB2, COL26A1, DAOA, UTS2, ATF6, PHF8, ARSL, MAP2K1, TIPIN, ZNF302, SCGB2B2, CD83, NUMA1, VSIG10, ZNF43, ZSCAN9, MSH6, NUDT19, OR5B3, OR4C11,
SIL1, RPTOR, THSD1, OR5AL1, TNK2, DDX17, ZNF575, ADAMDEC1, PFDN2, LRRFIP2, CDC73, GABRA1, PDPN, GABRG1, ZNF484, ING3, TGIF2, PHOX2B, LIPI, CDH10, LRRC39, PCDHA1, FPR3, MDFI, ERVV-1,
SIN3B, GPHB5, SCAMP4, KLF6, OR12D1, LTA4H, BUB1B-PAK6, SCG5, OR2L13, COPS3, CLDN2, MILR1, THRSP, CMC4, OR51A4, PRR15, SPINK1, DNAH5, SLC18B1, OR6C3, BORCS7, CCDC197, DEFB105A, RBM19, SLN,
GPR149, UCHL1, ADAMTS6, ANKRD55, OR2L5, PLIN1, TRAT1, RRAS, ZNF614, CTNNBL1, VIL1, OR5P3, RHBDD1, ASIC5, SURF6, DEFA4, OR8U1, RNASEH2A, FNDC3B, FERRY3, OR4P4, CLNS1A, ATP5MGL, DCPS, CELF2,
MSANTD3, ANO3, DNAJB1, SLC39A9, SUZ12, ELOF1, RRAGB, SERHL2, NME2, VPS41, FDPS, ZBTB32, ZBTB33, REPS2, IGF2BP3, CMAS, FOLH1, OR4C16, NME7, BLZF1, MS4A7, SPATA31E1, VPS72, PPWD1, TNIP3,
RAB27B, APBA3, DDX27, G3BP1, MARS2, BARHL1, GRXCR1, NUMB, CRYGB, FXR1, BICRA, APOBR, SCP2D1, WSCD2, ERAP2, ASCC1, BARHL2, UPF3A, NUDT17, OR5AC2, PCBP2, CENPC, RPL23A, JPT1, PCDHB15,
FASLG, NCR3, CERK, ZNF585A, SLC38A3, FMO4, TRIP4, PCLAF, EIF4B, IFIT1, MAP1LC3A, PSMA6, NFILZ, AIMP2, MSANTD5, ECSIT, AAR2, SLC35F6, CENPA, ST3GAL4, ECT2L, PLEKHM2, CDK8, SRRM5, CPLX2,
EIF3C, ZNF713, FUNDC2, DUS2, STEAP1, ALDH3A2, SPATA31A3, FEM1C, ORM2, IFNL1, TAB1, ASMT, ZNF90, SLC35C1, MTRFR, BRSK1, ACY1, SLC27A1, MAGEB1, TRIM58, ARHGAP8, PGLYRP2, CRISPLD1, TAF8, CCND3,
PFDN1, DSCAM, ANKRD6, SRARP, TAS2R42, ZBTB3, CCNY, UBE2NL, SPANXB1, LHFPL2, PSD4, KMO, OR5D13, SMARCD1, DKK2, OR51L1, SLC4A4, CEPT1, BRK1, CLEC18C, C4BPA, SNRNP35, CRYGA, PIF1, GPR107,
SCARA3, PRDM7, MARK1, LYZL1, FZR1, CLDN10, LSM12, PLK4, ZNF66, WASH8P, SPDYE16, FXN, ATP6V1G3, ATP6AP2, CDY2A, BCAS4, LALBA, TRIM68, GLYATL2, MMP27, NOPCHAP1, ACE2, EFCAB5, SLC25A46, LY9,
C1QBP, SLC25A26, CA13, TIPARP, TMEM63A, THEM4, LRRN4CL, PCDH10, FDCSP, TRPC6, RALGAPA2, SCN2B, CBL, WDR88, KRTAP2-3, ECM1, OR52A5, NYX, MRNIP, TSPAN32, TYW1B, SBSPON, SEC14L3, KRTAP25-1, TIMELESS,
WDR41, PTRH2, GPX5, ARHGEF2, LRRC52, PGM2, DNAJB6, BIVM-ERCC5, BIVM, HRH4, POGLUT2, OR10H1, PBLD, OR5H14, MAGEB3, TRPA1, PKHD1, GRPEL2, TMA16, POPDC2, PPP2CB, OR4C13, IL17F, GLIS3, CEP97,
KLHL8, BEX4, TPD52L2, PCDHB4, COQ8B, GPRC6A, SLC29A1, SPINT1, UPK3B, ABLIM1, ZNF776, NKAPL, POLR2L, TMEM209, ZNF212, GASK1B, RBM7, PCDHB7, CDC42, DEFB109B, ZNF451, PWWP3B, OSCP1, GATA4, PSPN,
MTHFD2, DMAC2, PEX11A, WDR93, COL6A5, SMIM5, SLC28A3, SYCP3, PPFIBP1, NOP53, ACTR3B, ARCN1, GLS2, ZNF317, NRXN1, PDCD2L, CREB3L3, COQ7, TRDN, CBLL1, CLIC4, ZFAND2B, LIG4, SLC9C2, ARHGEF9,
ADAMTS15, CNPY3, NR1I3, DYNAP, ZNF597, ZYG11A, OR8J3, FSTL5, HMGN5, MFSD11, TMCO2, ACSL3, RPS15, ANAPC16, TAS2R20, METTL2A, RAD52, ERC1, BCL2A1, ZMYND11, NOP10, SLC51B, PPP4C, CBR4, PCDHA2,
RBM23, HSD17B2, H2BC11, EPCAM, KIR3DL2, PTCHD4, MED9, GDPGP1, GARIN1A, ABCC10, FCER1G, TET2, OR13D1, HPGDS, TMA7, CAPN1, PLOD1, PRRT1B, RMND1, NEB, CD163, CLK4, VKORC1, SYCE2, PCOLCE,
POMC, PCMTD1, SEMA4F, RNF13, EYA4, OCLN, PMP2, HLA-B, OR51F1, NFKB2, LURAP1L, TLR9, SMIM40, SLC38A11, OSGIN2, PCDHGA11, RCCD1, CC2D2B, DPPA3, OR12D2, CGNL1, SLC43A3, OR2T5, FOXJ2, ZNF101,
NBDY, SMARCAL1, GPR82, ZNF397, GRID2, SPATA21, SCN9A, WFDC13, OR8J2, CCNJL, LAMTOR4, CLN5, PBRM1, GREM1, MTERF4, CD160, SYT4, GTF2H5, SERAC1, ATP13A3, TMED2, GATD3, ST3GAL6, FABP12, FGF12,
NPL, ZNF718, ELSPBP1, PKD1L1, ZNF213, TMPRSS3, ZNF839, IZUMO2, ITLN1, SET, LIPJ, OR2F1, MED30, OTULIN-DT, ATAD1, HDAC1, OR2T6, LAMP5, PCDHB10, PPP1R12B, CCDC28A, MICB, TCEAL7, SPMIP11, IFNA6,
AGPAT4, SLCO1B1, IFT43, AKR1B10, FMR1NB, NELL2, CT83, SEC14L4, SCAND3, LRRIQ3, ICOS, FPGT, NAA25, H2AC4, SCPEP1, SLC15A5, CALD1, ZNF521, IL15, CPSF4, GABRG2, DAO, RIPOR2, GPC5, NRSN2,
CSTF3, SENP7, SERF1A, SERF1B, FGG, ZNF157, HMBS, ARHGEF10, SLC25A53, SLC6A13, HYAL4, SYT1, ARHGEF7, HTR3C, JMJD7, JMJD7-PLA2G4B, BTBD18, COL4A6, GLYAT, PRICKLE3, MYT1L, SIKE1, IFNA17, MYCT1, BPIFA1,
PCSK2, NXF2, METTL2B, PRR27, ARMS2, EDN1, ZNF35, SPX, MRLN, AASDHPPT, LY6S-AS1, AGO3, ADGRL2, ITGB5, ZNF514, ZNF2, MYPN, CD36, THEMIS, ST6GALNAC5, OR10G4, TBC1D25, CHCHD2, ARMCX5, OTOA,
BTN3A3, ADGRF4, GTF2E2, TAAR6, FAABTP, DBNDD2, SMARCB1, IDNK, MAP3K7, ZNF695, HENMT1, GGTLC1, OR2L3, ZNF222, DNAJA3, NXT2, TRIM40, WNT16, DNAJC12, NOL10, ATP1B2, RHOXF2, WDR13, ZNF709, LRRTM3,
ITGAL, RND3, IDO1, SLC39A5, SNRNP48, NPEPPS, PARD3, NADSYN1, DHCR7, PTPRB, ELMO2, LIPT2, MYH11, MPG, OR11H1, HOMER2, NOX1, CARD6, KXD1, PLET1, NUP155, DUSP19, NDUFA5, AZIN1, TFAP2B,
ARHGAP27, NYAP2, IHO1, PPDPFL, CARD18, SKAP2, ZNF800, RNF43, DDI2, WDR74, NR2E3, OR10G8, PEBP1, MRAP, PNPLA7, SHLD1, GNRH1, KPNA6, ECM2, P2RY13, OR51T1, IL2, RAD54B, OR8H2, TM6SF1,
RANBP17, CWF19L2, ABCG2, ASF1A, AP4S1, OR52H1, PCDHGA6, DZANK1, EBF1, OLFML2A, KLK13, KRT40, ATP2C1, COMMD10, CHORDC1, PPP3R1, SLC26A4, CT47C1, ARL13A, POTEF, PTX3, RBCK1, VDAC2, OR5W2, FSD1L,
SUCLA2, TMEM14A, CDH18, IGSF1, PPP1R2, DYNC2H1, ZNF700, CLEC4A, PCGF6, OR52J3, PAK1IP1, FAM228A, SLFN11, ZSCAN26, MAPK6, ZCCHC18, SPATA31G1, CDADC1, ADAT3, SCN8A, TRPM8, ERCC5, DDI1, MEN1, TEX19,
TCEAL6, HEPACAM2, RGL4, IL5RA, HERPUD1, GFM2, MSR1, ZP2, DLC1, CD274, ROPN1B, C1S, HIVEP2, FICD, CAPSL, ACBD7, OR5F1, IL31, SBDS, CACNG2, ALDH1L2, WASHC4, EXOG, PFN4, OMG,
CATSPERB, PROX1, NUSAP1, ADAP2, TEFM, CD276, CYP4Z1, LY6E, YJU2B, MAP2K5, SIAE, PDE1B, TSNAX-DT, KCTD4, A4GNT, ZNF596, WAC, SMAD4, ABCB1, MRPL1, STEAP1B, RGPD8, GEMIN2, IQGAP2, TLE3,
NXPE4, PTPN21, BRINP3, TBX3, IPO5, PRR32, MTMR3, MMP13, PCDHGB7, OR4M2B, SEPTIN14, OR11H12, CBLN4, EPC1, DACT1, PFKFB3, CYP4A22, IBSP, SESN2, GBP7, ERH, SCYGR10, ALDH2, UBE2T, ARL4A,
TTI2, SMARCAD1, TOP2A, IL17RE, ATP6V0D1, ANGPTL1, ZSCAN16, RRM2, CC2D1A, CTR9, CEBPG, TAF11L14, ZSCAN2, EN1, GNL3, SLC11A2, NSA2, RGMB, WDR82, MAST2, HNRNPAB, ZSWIM4, TBC1D22B, FN3K, ITGAX,
WDR55, TLR1, CLEC1B, NIT1, VN1R2, NCF1, ZNF595, GTF2A1, ABCA8, FLII, MOBP, SFTPA2, LAPTM4B, OR51E1, OR9K2, DUXB, PTBP2, RAB11FIP1, M6PR, EVI2A, ITPA, SAXO4, TRIM26, KDM1B, TPMT,
PUS1, PLCH2, HAUS5, SNRPE, CCDC179, DAPP1, ABI3BP, TMPRSS11F, CLDN20, CENPK, FBXO43, RFPL4B, OTUD1, SAMSN1, DEFB126, ADCYAP1, GCDH, CASD1, STAMBPL1, XPR1, ADAMTSL1, OR4K14, NDUFS3, SLPI, CLBA1,
IL27, PSMD1, CALM1, SLC39A13-AS1, NCLN, SHOC2, OGFOD2, EFCAB3, CALHM5, TLR8, STAC3, FAM186A, ANKRD13A, TATDN3, OR2T12, IGFBP5, PDE7B, CD55, PDE6H, CUL4A, PRADC1, IL22, MAPK1IP1L, SNRNP27, UEVLD,
MISFA, ETS1, CIB3, H6PD, PIK3C3, RNF4, ECT2, OR10D3, RAD51C, PPP2R3B, TMOD4, CT45A8, CT45A7, KRT26, WSB1, TSPAN19, LRRIQ1, PARP8, OR5K3, SHBG, LPA, RAB34, HSFY1, MCCD1, ZDHHC11B,
MRPL53, OR8G1, B3GNT6, MYH16, CRISP1, NME1, RP1L1, TP53BP1, FBXO38, ZAR1L, DMRTB1, NDUFAF1, CHID1, TLR6, NANOGNB, RD3L, MLST8, OR8B4, PAK4, CACNB3, BCL2L14, UBE2I, RPL38, SLC25A3, FAM240A,
RASAL2, OR4N4, OR4N4C, TAGLN3, CCIN, TAF1C, XRCC1, NPBWR1, IFNA1, CYP27A1, IL10RA, MKRN2, PTDSS2, MEPCE, MAML1, ATF7IP2, ERLIN2, FBF1, SYNE2, RNF114, NFX1, NPIPB11, FBXO27, KRTAP21-3, MPV17L,
SPACA4, INPP4A, MADCAM1, LY86, OR56B4, RPGRIP1L, NEUROD2, GNG2, SPATA31H1, IL4, PLCL2, GDF5, DNAH12, CSTPP1, PLSCR2, SNAPIN, DNM2, HMOX2, KIF23, CLEC4C, A2M, CDKN3, CXCR1, PPP1R42, B3GNT5,
DUSP21, MRPL44, RNF207, ATP1A4, ZNRF2, GAPDHS, PTCRA, PLAAT3, RPS8, ABCE1, CLEC18A, SETD1B, PP2D1, FRK, VTA1, TXLNA, LRRC30, CDY1, FIS1, NOTCH2, FSD2, CD200, GPR85, MYL1, MUSK,
RPS26, GLYCTK, MRPL15, PAGE2, SMPX, FBXL22, RNF26, TYRP1, TICRR, TM4SF1, TUBA8, CCDC152, EAPP, IL22RA2, RDH8, CREG1, NXPE2, SPESP1, ARHGEF11, RFX2, KRTAP22-1, ZNF845, KLHL20, MUC7, ACTG2,
GNAI2, EVX1, PRSS58, ZNF791, OR5K2, IPO11, ZNF347, NAF1, ZNF350, RUNDC3B, SECISBP2L, SNX11, GCNT1, SEC16B, PEX11G, RABEP1, DAD1, CEP250, OR11H7, SNAPC2, PRODH, MLANA, MCCC1, YIPF6, MRPL37,
RSPH9, KCNE2, MBTPS2, SPPL2B, LSM7, ZNF669, PRKCG, GPSM2, LRRC72, RPAIN, ZPBP, TANGO6, KIF18B, LRRC28, OTOGL, ENTPD6, RBM46, AICDA, TAS2R30, M1AP, ZNF527, COA6, KRT20, GRB7, MS4A3,
TRHR, IL32, SELE, EBLN2, NAV3, UBB, MYADM, ARHGAP1, PAGE2B, OR4F15, CCNT2, COQ10A, IST1, BTLA, NBEAL2, FTL, NACA2, MYOCOS, TRIM44, SPOCK1, HIP1R, FAM117B, RPLP2, DEFB125, OR8A1,
SULF1, TAGAP, TCEAL4, KLHL40, F2RL1, G6PC2, LETMD1, PLGLB2, KLHL6, NOL9, EPYC, KLHL24, HEXB, KCNA4, ACTN2, IFIT1B, VSTM2A, MBD4, OR8G5, STXBP1, GLMN, SFRP4, OCEL1, CPA4, NFRKB,
BMP5, MCF2, OR52P1, CTAGE15, MRFAP1, SOSTDC1, XAGE5, PHF24, OR10R2, NOP2, ZNF808, OR1Q1, ZC3H12B, ZC4H2, FOXR1, DNAH14, ADAM22, ZFAND6, NBPF8, SERPINB11, RNF187, KIR2DL3, REEP3, POLH, TRAF5,
TMEM174, OIT3, RPS12, MITD1, OR5H1, UGT1A9, OR52E4, AHNAK, CRB1, DSG1, UBL4B, OR5T3, RNF146, FRA10AC1, SENP6, RBAK-RBAKDN, CFAP73, SYCP2, ZBTB35, CFAP58, KLRC3, SLCO1A2, ST18, STK17B, ZNF292,
TMEM52B, OR51Q1, MS4A6E, TMPRSS11B, GZMK, CKS1B, DCPH1, RPF1, BTN3A1, DPH2, SEC14L2, RANBP3L, SPAG16, OR5M3, LAMB1, NLE1, NHERF1, SMYD5, STK32C, SLC22A8, KAT7, OR10J1, PRODH2, ANGPT1, TAS2R39,
PYY, ZKSCAN1, TAF11L11, GCG, NICN1, LACRT, RGS8, TRIM43, OR4K17, MRPS35, PHB1, MMP10, MAGED1, ZSCAN32, LRRC9, DGKH, AEN, LEMD3, APOH, ATP5MG, SRSF3, BRMS1L, MRPS10, FATE1, TAF2,
OR8G3, NMS, MREG, PFKP, CEACAM18, ZNF253, CRYBA1, KNL1, EFCAB11, ATXN7L3B, UBA52, LURAP1, OR52K2, OR2T8, NCMAP, KRTAP5-7, AKR1C1, PCDHB8, SH2B2, PDCD2, SMIM10L1, TMEM244, CRYM, TAS2R13, PALLD
